Transcription factor: ZBTB39 (zinc finger and BTB domain containing 39)
Species: Homo sapiens
Database: ChEA3 tissue library, all tissues
Content: genes co-expressed with the factor in samples of this tissue

Co-expressed genes (300):
GMCL2, BTNL2, RP11-533K11.1, RP11-20L24.1, TATDN2P1, TAAR5, TRIM75, RP11-212D19.5, TNPO3, H2AZP4, SPATA31D3, RP11-214J9.1, AMD1P2, CCDC170, RPS18P13, WIPF2, RP11-697E2.6, MTND2P40, RCCD1, KPNA3, METTL13, RP11-697E2.12, RP11-101B14.1, RP3-419C19.3, ILF3,
ALG1L2, TRIM71, LIN28A, CBX2, VN2R17P, TICRR, JARID2, RCC2, HDAC3, AKIRIN1, ARL5B, RRH, SEPHS1, CDC25A, RP11-14I17.1, SMARCC1, RP3-407E4.4, KDM1A, IGF2BP1, CHD4, FZD7, IGF2BP3, ARID3B, HNRNPA1, PPRC1,
VRTN, LRRN1, TEX28, NAB2, PPIAP16, PARP1, UBE2U, PODXL, NUP205, TENT5B, RCOR2, DNMT3B, LIN28B, DRD5P2, MEX3C, ENPP7P14, SALL2, RP11-294C11.5, HNRNPD, NUP153, OGDHL, SLC7A3, POU5F1, HNRNPMP1, PPP1R3D,
SLC16A1, SFPQ, USP44, TEAD2, PPEF1, OTX2, RP11-109G23.1, KDM3B, CECR2, IPO5, XPO1, NONO, TCF3, LAPTM4B, ICE1, HNRNPU, DNMT1, C13orf42, EDA, URB2, BUB1B, PHC1, HASPIN, LMNB1, RP11-732A19.1,
RP5-892G5.2, TRA2B, CLDN6, PROSER1, MCM4, ZSCAN10, HNRNPA3, QSER1, SERBP1, CHAF1A, SMG8, SMARCD1, RBM12, MDN1, GTF3C4, CNOT1, NSD1, PSIP1, TRIM24, PRAMEF6, NLN, RBPMS2, SPINDOC, FBXO5, TMPO,
ZNF281, CD24, PPP1CC, RALGPS2, KDM2B, POLR3G, TRIM28, G3BP1, HIC2, RFWD3, PAICS, HEATR1, BEND4, NUFIP2, CDK12, L1TD1, LPO, ARHGAP19, TCOF1, TRRAP, XPO5, SRSF1, HSP90AB1, GPC4, NLGN4X,
PATZ1, PLAGL2, ALDH18A1, SSRP1, RFC3, PSME4, DRD5, CAPRIN1, GEMIN5, RP11-674I16.1, XRCC5, TAF4B, SIN3A, SINHCAF, PHF13, SLC25A24P2, PRKDC, TKTL2, KIFC1, CCT4, RRP1B, NASP, PDCD11, EIF3A, CCNA2,
HMGB3, RBM15B, TUBB, ADNP2, CAD, TNRC6A, UBR5, HCFC1, BOD1, NUDT21, ANAPC1, HSPD1, NCAPG2, KPNB1, MARK2P9, CWF19L1, TCF20, ZCCHC3, CYP2S1, MED14, NPM1, PRPF40A, NCAPH, SKP2, RP11-325O24.2,
MCM3, LARP1, CCT2, SYNCRIP, LMNB2, CNMD, UBA2, PCNA, HACD3, ESRP1, YRDC, CEP85, PTBP1, CDC6, DIDO1, UNG, KHSRP, ADCY10, UGP2, KDM5B, HNRNPA0, ADGRL2, EEF1A1, G3BP2, TET1,
SPDL1, DLGAP5, TRAF4, MSH2, DHX9, RP11-278J20.2, DHFR, UBE4B, NEMP1, KHDRBS1, STK35, LRRK1, MYBL2, INCENP, HNRNPA2B1, SMC3, TERF1, MBTD1, TASOR2, PFAS, ZIC5, USP9X, PHC1P1, ATF7IP, ARFGEF1,
SLC25A24P1, GDF9, ZNF609, SEMA6A, PAWR, TOPORS, POLE, HNRNPC, CHEK1, HNRNPL, FUBP1, RIOK1, SMARCA4, LRPPRC, CCAR2, SF3B3, RP11-175P19.2, TACC3, RPSA, YBX2, SLC38A1, ZAR1L, SETD5, PYGO2, POM121,
FBN3, CCDC137, UBFD1, HNRNPAB, GINS1, PRKCI, NAXD, EP300, BUB1, PPM1G, WDR5, TUBB8P7, TBC1D9B, LARGE2, JADE3, PRDM14, NLRP4, MTHFD2, M1AP, RBM15, ACTL8, NDC1, TUBB7P, GATAD2A, NLRP11
